# Nasofrontal encephalocele

Organism: Homo sapiens
Source: Human Phenotype Ontology gene annotations

Genes with this phenotype in their diseases (1):
- VSX1 (visual system homeobox 1): craniofacial anomalies and anterior segment dysgenesis syndrome (OMIM:614195, 1/3)

Identifier: HP:0011818
Synonyms: Naso-frontal encephalocele
Parent terms: is a Frontoethmoidal encephalocele
